Organism: Danio rerio
Source: ZFIN single-gene phenotypes, by affected structure or process
Aspect: biological process

Genes whose perturbation gives this phenotype (1):
- drd2a (dopamine receptor D2a): (process quality) WT + MO1-drd2a ZDB-PUB-210924-7

Phenotype: negative regulation of sensory perception of pain
Any process that stops, prevents or reduces the frequency, rate or extent of sensory perception of pain.
Identifier: GO:1904057
Synonyms: down regulation of nociception; down regulation of sensory perception of pain; down-regulation of nociception; down-regulation of sensory perception of pain; downregulation of nociception; downregulation of sensory perception of pain
Parent terms: is a negative regulation of nervous system process; is a regulation of sensory perception of pain
Regulates: negatively regulates sensory perception of pain
